# histone locus body (GO:0035363)

Organism: Mus musculus
Source: miEAA, GO Annotations indirect mature

microRNAs (12):
- mmu-miR-1192
- mmu-miR-30a-5p
- mmu-miR-30b-5p
- mmu-miR-30c-5p
- mmu-miR-30d-5p
- mmu-miR-30e-5p
- mmu-miR-324-3p
- mmu-miR-340-5p
- mmu-miR-384-5p
- mmu-miR-466n-3p
- mmu-miR-495-3p
- mmu-miR-5101
